Disease: hypocholesteremia
Species: Rattus norvegicus
Database: Alliance of Genome Resources disease annotations
Description: A disease of metabolism characterized by resence of abnormally low (hypo-) levels of cholesterol in the blood (-emia).
Identifier: DOID:0061212
Synonyms: hypocholesterolemia
Parent terms: is a Dyslipidemias
Evidence codes: IEA electronic annotation

Associated genes (1):
- Ucp3 (uncoupling protein 3): implicated via orthology, IEA based on UCP3 (Hsa)
